COP9 signalosome assembly
Homo sapiens, Gene Ontology annotations

The aggregation, arrangement and bonding together of a set of components to form a COP9 signalosome.

Identifier: GO:0010387
Parent terms: is a protein-containing complex assembly
Aspect: biological process
Evidence codes: IEA electronic annotation; ISS sequence or structural similarity

Genes annotated directly (5):
- COPS7B (COP9 signalosome subunit 7B): involved in, IEA
- COPS7A (COP9 signalosome subunit 7A): involved in, IEA
- WNT3A (Wnt family member 3A): involved in, ISS; IEA
- TESPA1 (thymocyte expressed, positive selection associated 1): involved in, ISS; IEA
- COPS8 (COP9 signalosome subunit 8): involved in, IEA
